PLK1 (polo like kinase 1)
Homo sapiens, TransmiR v3, literature

Repressed microRNAs (2):
- hsa-mir-141: PMID 25505268
- hsa-mir-200c: PMID 25505268
